Relations of Homo sapiens IGHV3-49 in curated interaction databases, through Pathway Commons

IGHV3-49 interacts with TRIM25 (BioGRID) [PMID 29117863].